Organism: Mus musculus
Source: miEAA, GO Annotations indirect mature

microRNAs (12):
mmu-miR-132-3p, mmu-miR-136-5p, mmu-miR-149-5p, mmu-miR-181a-5p, mmu-miR-22-3p, mmu-miR-223-3p, mmu-miR-30e-5p, mmu-miR-324-3p, mmu-miR-362-5p, mmu-miR-451a, mmu-miR-669f-3p, mmu-miR-7b-5p

microRNA set: negative regulation of transcription from RNA polymerase II promoter involved in smooth muscle cell differentiation (GO:2000820)
